# RAG1 (recombination activating 1)

Organism: Homo sapiens
Source: ChEA3 tissue library, muscle
Content: genes co-expressed with the factor in samples of this tissue

Co-expressed genes (300):
CFAP43, ANKRD31, ABCA12, RP1, TOPAZ1, COL6A5, DSG4, GLYATL1, C18orf63, ENTHD1, SVOPL, BAGE2, GRID2, RAD51AP2, CLDN10, GOLGA8F, PCSK5, GABRG1, RP11-341D18.2, SSX6P, GOLGA8CP, FOXD4L5, ZNF355P, HTR2C, GNGT1,
ROCK1P1, AC105342.1, ZNF72BP, GRIN2B, SLC15A5, LRTM3, MORC1, TRPC5, XKR7, ST8SIA3, DCC, GABRA6, RP11-296E7.1, MGAT4D, OR2H1, CYP7A1, TMPRSS11A, CFHR5, GRM5, TEX28, GABRG2, CCDC73, CDC27P1, CIBAR2, SAGE4P,
ABCA13, LRRIQ1, TDRD15, NLRP14, PPIP5K2, RP1-274L7.4, POU6F2, DACH2, RP11-448K10.1, ADAM7, RP4-791C19.1, SPATA31D5P, ADAM18, CDH7, AC026369.1, GPRC6A, BRS3, TCP10L3, VN2R3P, ZNF804B, STXBP5L, STPG2, BOD1L2, DCAF8L2, MUC7,
WDR72, HORMAD2, RGS13, DLGAP2, USP17L11, DNAH12, SLC9C2, RP11-626K17.5, TENT5D, RAB6C-AS1, CLXN, PIWIL1, C1orf87, OFCC1, GABRA1, CFAP65, USH2A, DUX4L26, GS1-54N10.1, TMEM232, ADAM2, MROH2B, CHIAP2, AOX3P, REXO1L1P,
VN1R7P, TTC41P, DNAH8, ABCC13, UGT8, SCN11A, PHKBP1, AC008132.13, AC008565.1, CDC27P3, GRM4, TMCO5A, CFHR4, HHLA1, MC2R, NPB, RFX4, TCP11X2, GABRG3, TBX22, SLCO1A2, SH2D4B, PACRGL, PIK3C2G, CCDC178,
ARHGAP42P5, AC010091.1, RP11-331G2.6, KCNU1, AGGF1P2, ARMC3, TEX11, HCFC2P1, SCD5, AMER2, ANKRD20A8P, GABRR3, DNAH5, TPD52L3, ELAVL4, ACTR3BP2, FCRL4, HAUS6P2, OR4A14P, OR11A1, AKR1B10P2, HYDIN, ANKRD30BP2, KLHL1, DNAH14,
SLC17A3, CTSC, DNAH7, UGT2A1, SKINT1L, LDHAL6CP, SALL1P1, LEKR1, AC009541.1, GPR12, USP33, RP11-574M7.1, RAD21L1, MCF2, HSF5, AC125634.1, HRG, BNIP3P41, CUBNP1, GRAMD4P3, FAM111B, SLCO1B1, CNGB3, CSMD3, ANKRD20A3P,
PSG7, C1orf141, PABPC1P13, UMODL1, GXYLT1P3, SEMG2, ADGRG4, TBC1D29P, CAMK4, AC009299.4, CT476828.21, CT476828.5, SPC25, OTP, NLRP13, CYSLTR1, MORC4, RP11-526D8.7, CPXCR1, SLITRK2, ZAN, SLC6A14, FAM9B, LPA, EXD1,
CDH9, FGL1, TEX15, DCDC1, TBC1D8B, GYPE, CFAP299, SLC18A1, KSR2, GALNTL5, NEUROD4, MRE11P1, SLC17A6, NXF4, SLC30A8, SCN2A, OR52A1, RP11-1134I14.2, RP11-342F21.1, FRG2DP, RP11-241F15.3, CTAGE13P, RGSL1, CYLC1, AXDND1,
RNF17, F13B, OOSP2, TMEM45A, CALB1, ANKRD18B, PLCZ1, RP11-460G11.2, NLRP9, TEX13C, KMO, XKR9, PAK5, C12orf42, C13orf42, SCML4, FBXO47, OR4F17, DNAJC10, TBC1D32, WDR87, DUX4L17, CHIA, TTLL9, AGBL2,
ST18, RP11-722G7.1, SLITRK5, ADAD1, TCTN1, SLC16A2, AC009487.6, RP11-407P18.1, RNASE9, ZNF519P1, CFAP54, AC092646.1, SHLD2P1, TPTE, RP6-22P16.1, SRGAP2C, HTN1, KCNH8, DNAH6, MOSPD2, AC018717.2, PPIAL4G, NME7, BLOC1S6, SCGB3A2,
SERPINI2, SCN10A, GXYLT1P4, RP1-172B20.6, THAP12P5, CT476828.20, LRRC63, USP8P1, TMPRSS11F, MTAP, ATP5F1AP10, ANKEF1, ASAH2, GJA10, OR6C66P, ABCB11, ADAM29, SLC35G1, RP11-153M7.3, NOL4, SLC22A8, RP11-107P7.6, LUZP4, ZFRP1, TTC23L
